Gene list: Tension headache
Species: Homo sapiens
Database: Enrichr library PheWeb 2019
Set type: genes mapped to variants associated with a trait
Resource: http://pheweb.sph.umich.edu/

Genes (18):
NUDT12, HELZ2, GALNT12, ATG2A, CEMIP, CA10, ATP6V1A, TLCD4, SNTB1, NTNG2, TMEM38B, RP11-57H12.6, NFIB, DST, MOB3B, SULF2, RP1-241P17.4, FETUB
